# pharyngeal nervous system

Organism: Caenorhabditis elegans
Source: WormBase anatomy annotations
Further genes annotated only to more specific terms: 4510

The pharyngeal nervous system is composed of 20 pharyngeal neurons which lie completely within the pharynx.

Genes expressed here (3):
- ptp-1 (Tyrosine-protein phosphatase 1): WBPaper00055646
- mgl-2 (G-protein coupled receptors family 3 profile domain-containing protein): WBPaper00046658
- mgl-1 (G-protein coupled receptors family 3 profile domain-containing protein;putative metabotropic glutamate receptor mgl-1): WBPaper00055646

Identifier: WBbt:0005440
Parent terms: part of pharynx; part of nervous system
Child terms with annotated genes: pharyngeal neuron (4512); pharyngeal nerve (2)
